ALKBH5
Homo sapiens, miEAA, NPInter mature

microRNAs (156):
hsa-miR-103a-2-5p hsa-miR-105-3p hsa-miR-107 hsa-miR-1185-5p hsa-miR-1197 hsa-miR-1200 hsa-miR-1205 hsa-miR-1207-3p hsa-miR-1208 hsa-miR-1226-3p hsa-miR-1250-5p hsa-miR-1251-5p hsa-miR-1255a hsa-miR-1255b-5p hsa-miR-125a-3p hsa-miR-125b-1-3p hsa-miR-1268a hsa-miR-1269a hsa-miR-1283 hsa-miR-1307-3p hsa-miR-130a-3p hsa-miR-1469 hsa-miR-15a-3p hsa-miR-15b-3p hsa-miR-16-1-3p
hsa-miR-181a-2-3p hsa-miR-18b-3p hsa-miR-1913 hsa-miR-193a-3p hsa-miR-193b-3p hsa-miR-195-3p hsa-miR-196a-3p hsa-miR-19a-3p hsa-miR-19b-1-5p hsa-miR-19b-2-5p hsa-miR-2110 hsa-miR-2114-3p hsa-miR-2116-3p hsa-miR-214-3p hsa-miR-2276-3p hsa-miR-26a-1-3p hsa-miR-26a-2-3p hsa-miR-27a-3p hsa-miR-29b-1-5p hsa-miR-29b-2-5p hsa-miR-302a-3p hsa-miR-302b-3p hsa-miR-302c-3p hsa-miR-302d-3p hsa-miR-302e
hsa-miR-3065-3p hsa-miR-3074-3p hsa-miR-3122 hsa-miR-3127-5p hsa-miR-3128 hsa-miR-3134 hsa-miR-3138 hsa-miR-3140-3p hsa-miR-3141 hsa-miR-3146 hsa-miR-3148 hsa-miR-3153 hsa-miR-3154 hsa-miR-3161 hsa-miR-3166 hsa-miR-3173-3p hsa-miR-3174 hsa-miR-3176 hsa-miR-3184-5p hsa-miR-3187-3p hsa-miR-3190-5p hsa-miR-3202 hsa-miR-320a-3p hsa-miR-320b hsa-miR-320c
hsa-miR-320d hsa-miR-320e hsa-miR-324-3p hsa-miR-329-3p hsa-miR-338-3p hsa-miR-342-3p hsa-miR-362-3p hsa-miR-363-3p hsa-miR-369-3p hsa-miR-372-3p hsa-miR-373-3p hsa-miR-412-3p hsa-miR-423-3p hsa-miR-424-3p hsa-miR-4270 hsa-miR-4271 hsa-miR-4291 hsa-miR-4297 hsa-miR-4308 hsa-miR-4314 hsa-miR-4316 hsa-miR-4318 hsa-miR-4319 hsa-miR-4429 hsa-miR-454-3p
hsa-miR-486-3p hsa-miR-491-3p hsa-miR-496 hsa-miR-497-3p hsa-miR-512-3p hsa-miR-520a-3p hsa-miR-520b-3p hsa-miR-520c-3p hsa-miR-520d-3p hsa-miR-520e-3p hsa-miR-525-3p hsa-miR-539-5p hsa-miR-542-3p hsa-miR-544b hsa-miR-545-3p hsa-miR-548a-3p hsa-miR-548c-3p hsa-miR-548d-3p hsa-miR-548e-3p hsa-miR-548f-3p hsa-miR-548o-3p hsa-miR-548s hsa-miR-548u hsa-miR-548x-3p hsa-miR-551b-3p
hsa-miR-556-3p hsa-miR-570-3p hsa-miR-580-3p hsa-miR-587 hsa-miR-588 hsa-miR-589-3p hsa-miR-595 hsa-miR-603 hsa-miR-609 hsa-miR-614 hsa-miR-615-3p hsa-miR-616-3p hsa-miR-625-3p hsa-miR-628-3p hsa-miR-634 hsa-miR-642a-5p hsa-miR-646 hsa-miR-648 hsa-miR-655-3p hsa-miR-658 hsa-miR-659-3p hsa-miR-665 hsa-miR-761 hsa-miR-766-3p hsa-miR-769-3p
hsa-miR-888-3p hsa-miR-890 hsa-miR-891b hsa-miR-922 hsa-miR-940 hsa-miR-96-5p
